Transcription factor: SP9 (Sp9 transcription factor)
Species: Homo sapiens
Database: ChEA3 tissue library, fibroblast
Content: genes co-expressed with the factor in samples of this tissue

Co-expressed genes (300):
HOXD3 HOXB8 EN1 HOXC6 HOXC8 GAD1 VIM IRX1 TBX1 HTRA1 HOXC4 NBL1 PIK3R1 EMP1 HOXC10 RCAN2 MAN1A1 FBXO31 NRN1 RTN4RL1 AHNAK2 IRX5 NFIX LRP3 TAS2R63P
COL6A1 ZBTB4 FOXL2 MRGPRE CYCSP40 RP5-877J2.1 XG COL6A2 TRGV2 IL4 CTSB MYO1D TIMP2 LYNX1 HOXC5 FYN SHISAL1 PKN1 HOXD8 PLK5 TRGV4 BMPER NSMF ADAMTSL1 RP11-805F19.4
TGFBR3 IRX2 PIK3R2 CTSZ RPL23AP84 SLIT3 MARCO MTSS2 TAFA5 TMEM119 PWWP2B DLST CDC14B GALNT15 NRP1 FAM180A GREB1L FKBP8 LRRC32 PAM TRGV1 RP11-598D12.4 GREM2 LRRN4CL ISLR
PDZRN3 SBF1 ADD1 TRAK1 HSD3B7 CD109 AC009336.19 ATP2A3 STS GLUL PRDX3P3 SNX9 THRA HDAC5 APLP2 NR1D1 AC073621.2 CYTH3 SELENON IRF2BP1 CDK3 RAD23B VSTM4 C22orf31 PSD3
METRNL BBC3 APBB1 KCNK2 HMGA1P1 KRTAP5-2 BTBD2 RRM2B CD68 SIK3 ATF4 BAHD1 BCL2L1 CSF1 GIT1 CDON GRINA RP11-407A16.1 AP000322.53 CH507-396I9.3 KDM5C TNFSF12 RP11-834C11.12 IQSEC1 WDR82
SBF2 ERGIC1 DOCK3 ABR ARHGAP12 ZNF358 MMP2 RNF40 KCNK9 ADCY7 TMEM250 ANK2 MAZ EVI5L ST6GALNAC6 MGAT4B RP11-114N19.5 UBC ARHGAP35 CRY2 EXOC4 PRSS38 KLF13 RAPGEF1 TNXB
FAM53B ANPEP TENM2 SH3PXD2B SNX33 KIDINS220 PITPNM1 DIRAS1 FBLN7 SNX29 WDR81 PPP1R9B SKI CLDN11 FAM168A BMERB1 PTPRA GNA11 GBE1 FOXK2 LTA ABCA2 NKX2-6 COLEC12 WIZ
SYT11 LRP10 ATP9A KREMEN1 GRK6P1 AC006499.1 WIPF1 PLEKHM2 EMILIN2 ZSWIM8 PCDHGC3 ZBTB7B VASN UBXN6 AP002884.2 IGFALS RTL5 BRD2 ESYT2 VAT1 RNF220 BTG1 ACR TNK2 RP11-96J15.1
MAPK3 ZNF777 ZBTB22 PREX1 SMPD1 PSG4 CD99L2 AQP1 ASCL5 CD81 EHBP1 RSU1P1 MLLT1 HOXB3 RAB11FIP3 LNX1 SETD7 BMF LRRFIP2 AK5 CTDNEP1 GDPD5 RP1-128O3.6 CEP85L DNM1
REV3L GASK1B ZFTA HOXD4 TWIST2 PCDHGA12 HOXB4 TRGV7 GPNMB ZHX3 IRX2-DT MYO1B JUN PLPP7 CLIP2 ST8SIA2 F7 PIP5K1C CLPTM1 TEF RXRA RP11-159J3.1 DNAJB2 CIC SPRY2
DVL1 ANKH SERTAD2 WIF1 UBA1 RPL41P2 PPM1L S100A4 YAP1P1 RAB35 PTX4 CDC42BPB CIZ1 BRINP1 RIN3 PLBD2 GTPBP1 FAM171A2 DPP7 CTSK DCLK1 TBKBP1 GNB1 PDGFRA SPTBN1
TPRG1L PLPP3 PIP4K2B NOTCH2 CTSD GLYR1 INSYN1 PRKG2 FBLN2 ZCCHC14 BACE1 ARHGAP21 MAPK1 EIF4H TOM1 EFNA3 RALGDS AXIN2 PLEKHO2 PLCD3 RBPMS2P1 RAB3IL1 ADAM15 ZER1 SPG11
